# Retinoic acid (HMDB01852)

Organism: Homo sapiens
Source: Enrichr library HMDB Metabolites
Set type: enzymes and proteins linked to a metabolite
Resource: http://www.hmdb.ca/downloads

Genes (52):
ALDH1A1, ALDH1A2, CRABP1, CRABP2, CYP19A1, CYP1A1, CYP1A2, CYP1B1, CYP2A13, CYP2A6, CYP2A7, CYP2B6, CYP2C19, CYP2C8, CYP2C9, CYP2D6, CYP2E1, CYP2F1, CYP2J2, CYP2S1, CYP3A4, CYP3A43, CYP3A5, CYP3A7, CYP4B1,
CYP4X1, CYP4Z1, NCOR2, RARA, RARB, RARG, RARRES1, RXRA, RXRB, RXRG, UGT1A1, UGT1A10, UGT1A3, UGT1A4, UGT1A5, UGT1A6, UGT1A7, UGT1A8, UGT1A9, UGT2A1, UGT2A3, UGT2B10, UGT2B11, UGT2B15, UGT2B17,
UGT2B28, UGT2B4
